# melioidosis

Organism: Caenorhabditis elegans
Source: Alliance of Genome Resources disease annotations
Evidence codes: IEA electronic annotation

A primary bacterial infectious disease that results in infection, has material basis in Burkholderia pseudomallei, which is transmitted by contact with the contaminated water or soil. The infection has symptom fever, has symptom respiratory distress, has symptom chest pain, and has symptom stomach pain.

Associated genes (1):
- pik-1 (Pelle-like serine/threonine-protein kinase pik-1): marker via orthology, IEA based on IRAK3 (Hsa)

Identifier: DOID:5052
Synonyms: acute and fulminating melioidosis; melioidoses; Nightcliff gardener's disease; pseudoglanders; subacute and chronic melioidosis; Whitmore's disease
Parent terms: is a primary bacterial infectious disease; is a Burkholderia Infections
